Gene list: osteoporosis
Species: Homo sapiens
Database: Enrichr library OMIM Disease
Set type: genes associated with a disease
Resource: http://www.omim.org/downloads

Genes (11):
BMND7 BMND8 CALCA CALCR COL1A1 COL1A2 LRP5 NHERF1 PDLIM4 SLC34A1 VDR
